Leber congenital amaurosis with early-onset deafness
Rattus norvegicus, Alliance of Genome Resources disease annotations

A sensory system disease characterized by early-onset and severe photoreceptor and cochlear cell loss that has material basis in heterozygous mutation in the TUBB4B gene on chromosome 9q34.3.

Identifier: DOID:0112240
Synonyms: LCAEOD; TUBB4B-related condition; TUBB4B-RELATED DISORDERS
Parent terms: is a autosomal dominant disease; is a Leber congenital amaurosis
Evidence codes: IEA electronic annotation

Associated genes (1):
- Tubb4b (tubulin, beta 4B class IVb): implicated via orthology, IEA based on TUBB4B (Hsa), Tubb4b (Mmu)
